DNA replication factor C complex
Saccharomyces cerevisiae S288C, Gene Ontology annotations

A complex that loads the DNA polymerase processivity factor proliferating cell nuclear antigen (PCNA) onto DNA, thereby permitting processive DNA synthesis catalyzed by DNA polymerase. In eukaryotes the complex consists of five polypeptides.

Identifier: GO:0005663
Synonyms: activator 1 complex; RFC complex
Parent terms: is a protein-containing complex; part of replication fork
Aspect: cellular component
Evidence codes: IBA biological aspect of ancestor; IDA direct assay; IEA electronic annotation; IMP mutant phenotype; IPI physical interaction

Genes annotated directly (5):
- RFC1 (replication factor C subunit 1): part of, IPI PMID:10799539; IDA PMID:7651383; IEA
- RFC2 (replication factor C subunit 2): part of, IPI PMID:10799539; IDA PMID:8202350; IBA
- RFC3 (replication factor C subunit 3): part of, IPI PMID:10799539; IDA PMID:7651383; IBA
- RFC4 (replication factor C subunit 4): part of, IPI PMID:10799539; IDA PMID:8063832; IBA
- RFC5 (replication factor C subunit 5): part of, IPI PMID:10799539; IDA PMID:7651383; IMP PMID:8559655; IBA
